Organism: Candida parapsilosis CDC317
Source: Gene Ontology annotations
Aspect: molecular function
Evidence codes: IEA electronic annotation

Genes annotated directly (1):
- CPAR2_802240 (uncharacterized protein): enables, IEA

GO term: biotin transmembrane transporter activity
Enables the transfer of biotin from one side of a membrane to the other. Biotin is cis-tetrahydro-2-oxothieno(3,4-d)imidazoline-4-valeric acid; the (+) enantiomer is very widely distributed in cells and serves as a carrier in a number of enzymatic beta-carboxylation reactions.
Identifier: GO:0015225
Parent terms: is a monocarboxylic acid transmembrane transporter activity; is a vitamin transmembrane transporter activity; is a sulfur compound transmembrane transporter activity
